Disorder of eye
Homo sapiens, Enrichr library DisGeNET

Set type: genes associated with a disease
Resource: https://www.disgenet.org

Genes (130):
CXCL8 GJA8 ITGB1 SAR1B CNNM4 ENO1 ITGAM BMP4 SERPINF1 GPR143 EDN1 TLR8 WNK1 CRB2 ARMS2 RDH5 SLC6A20 HLA-DQB1 CERKL PNPLA2 TNF LOX TG CAPN5 SCN9A
SRD5A3 CRB1 AMD1P2 CCN1 ABL1 ADAMTS18 GSTM3 SLC6A19 TSHR EPRS1 PSMB9 IL16 CASQ2 SOX11 SCD CFH PRRX1 ACKR1 NEB CTLA4 GSTP1 MIR204 RETREG1 CRYBB2 CHM
NYX HLA-DPB1 MPZ NDEL1 ADRB2 OPTN COL11A2 PRKAR1A KDR UBIAD1 DGKG PRL IFNG LRAT MYH9 VHL PTGER4 LTBP3 KCNV2 BEST1 TSPYL1 GSTM1 RPGR CDK16 DEK
STRA6 IL18 WNT10A VANGL2 ABCA4 HLA-A LAMA3 AMD1 HLA-DQA1 HLA-DRB1 GSTT1 CRYAA AKR1B1 DNASE1 CYP24A1 VEGFA KIF1A PAX6 PROC SEMA4A NDP IL13 POMC MIR132 F3
PEX14 DMD APOE HTC2 ALS2 OCLM PRRC2A LINC01193 PPARGC1A MFRP TRPV4 ICAM1 CDH23 DLG4 MYOC LTBP2 EDNRA SOX2 RPGRIP1L ENO2 NRP1 USP11 PTEN OAT CACNA1F
PTPN12 SLC36A2 IFNL2 NAGA RBM45
